Organism: Mus musculus
Source: Alliance of Genome Resources disease annotations
Evidence codes: IEA electronic annotation

Associated genes (110):
- Adam17 (a disintegrin and metallopeptidase domain 17): marker via orthology, IEA based on Adam17 (Rno)
- Adipoq (adiponectin, C1Q and collagen domain containing): marker via orthology, IEA based on Adipoq (Rno)
- Adrb3 (adrenergic receptor, beta 3): marker via orthology, IEA based on Adrb3 (Rno)
- Ager (advanced glycosylation end product-specific receptor): marker via orthology, IEA based on Ager (Rno)
- Akt1 (Akt serine/threonine kinase 1): marker via orthology, IEA based on Akt1 (Rno)
- Anxa1 (annexin A1): marker via orthology, IEA based on Anxa1 (Rno)
- Apln (apelin): marker via orthology, IEA based on Apln (Rno)
- Apoa4 (apolipoprotein A-IV): implicated via orthology, IEA based on APOA4 (Hsa)
- Aqp7 (aquaporin 7): marker via orthology, IEA based on AQP7 (Hsa)
- Arg1 (arginase, liver): marker via orthology, IEA based on ARG1 (Hsa)
- Arrb1 (arrestin, beta 1): marker via orthology, IEA based on Arrb1 (Rno)
- Atp5f1a (ATP synthase F1 subunit alpha): marker via orthology, IEA based on Atp5f1a (Rno)
- Atp5f1d (ATP synthase F1 subunit delta): marker via orthology, IEA based on Atp5f1d (Rno)
- Bcl2 (B cell leukemia/lymphoma 2): marker via orthology, IEA based on Bcl2 (Rno)
- Bmp6 (bone morphogenetic protein 6): marker via orthology, IEA based on Bmp6 (Rno)
- Ca1 (carbonic anhydrase 1): marker via orthology, IEA based on Ca1 (Rno)
- Cat (catalase): implicated via orthology, IEA based on Cat (Rno)
- Cckbr (cholecystokinin B receptor): implicated via orthology, IEA based on Cckbr (Rno)
- Ccl2 (C-C motif chemokine ligand 2): marker via orthology, IEA based on Ccl2 (Rno)
- Cd40 (CD40 antigen): implicated via orthology, IEA based on Cd40 (Rno)
- Chrna7 (cholinergic receptor, nicotinic, alpha polypeptide 7): implicated via orthology, IEA based on Chrna7 (Rno)
- Chuk (conserved helix-loop-helix ubiquitous kinase): marker via orthology, IEA based on Chuk (Rno)
- Crhr2 (corticotropin releasing hormone receptor 2): implicated via orthology, IEA based on Crhr2 (Rno)
- Csf3 (colony stimulating factor 3 (granulocyte)): implicated via orthology, IEA based on CSF3 (Hsa)
- Cxcr2 (C-X-C motif chemokine receptor 2): implicated via orthology, IEA based on Cxcr2 (Rno)
- Esr2 (estrogen receptor 2 (beta)): marker via orthology, IEA based on Esr2 (Rno)
- Fas (Fas cell surface death receptor): implicated via orthology, IEA based on Fas (Rno)
- Fgf10 (fibroblast growth factor 10): implicated via orthology, IEA based on FGF10 (Hsa), Fgf10 (Rno)
- Fgf7 (fibroblast growth factor 7): implicated via orthology, IEA based on FGF7 (Hsa)
- Foxp3 (forkhead box P3): implicated via orthology, IEA based on Foxp3 (Rno)
- Gata3 (GATA binding protein 3): marker via orthology, IEA based on Gata3 (Rno)
- H2-D1 (histocompatibility 2, D region locus 1): implicated via orthology, IEA based on HLA-B (Hsa)
- H2-K1 (histocompatibility 2, K1, K region): implicated via orthology, IEA based on HLA-B (Hsa)
- H2-L (histocompatibility 2, D region locus L): implicated via orthology, IEA based on HLA-B (Hsa)
- H2-M10.1 (histocompatibility 2, M region locus 10.1): implicated via orthology, IEA based on HLA-B (Hsa)
- H2-M10.2 (histocompatibility 2, M region locus 10.2): implicated via orthology, IEA based on HLA-B (Hsa)
- H2-M10.4 (histocompatibility 2, M region locus 10.4): implicated via orthology, IEA based on HLA-B (Hsa)
- H2-M2 (histocompatibility 2, M region locus 2): implicated via orthology, IEA based on HLA-B (Hsa)
- H2-M3 (histocompatibility 2, M region locus 3): implicated via orthology, IEA based on HLA-B (Hsa)
- H2-Q1 (histocompatibility 2, Q region locus 1): implicated via orthology, IEA based on HLA-B (Hsa)
- H2-Q10 (histocompatibility 2, Q region locus 10): implicated via orthology, IEA based on HLA-B (Hsa)
- H2-Q2 (histocompatibility 2, Q region locus 2): implicated via orthology, IEA based on HLA-B (Hsa)
- H2-Q4 (histocompatibility 2, Q region locus 4): implicated via orthology, IEA based on HLA-B (Hsa)
- H2-Q6 (histocompatibility 2, Q region locus 6): implicated via orthology, IEA based on HLA-B (Hsa)
- H2-Q7 (histocompatibility 2, Q region locus 7): implicated via orthology, IEA based on HLA-B (Hsa)
- H2-Q8 (histocompatibility 2, Q region locus 8): implicated via orthology, IEA based on HLA-B (Hsa)
- H2-T23 (histocompatibility 2, T region locus 23): implicated via orthology, IEA based on HLA-B (Hsa)
- Hamp (hepcidin antimicrobial peptide): marker via orthology, IEA based on Hamp (Rno)
- Hamp2 (hepcidin antimicrobial peptide 2): marker via orthology, IEA based on Hamp (Rno)
- Havcr1 (hepatitis A virus cellular receptor 1): marker via orthology, IEA based on Havcr1 (Rno)
- Hmgb1 (high mobility group box 1): marker via orthology, IEA based on Hmgb1 (Rno)
- Hmox1 (heme oxygenase 1): marker via orthology, IEA based on Hmox1 (Rno)
- Hp (haptoglobin): marker via orthology, IEA based on Hp (Rno)
- Hsf1 (heat shock factor 1): marker via orthology, IEA based on Hsf1 (Rno)
- Icam1 (intercellular adhesion molecule 1): marker via orthology, IEA based on Icam1 (Rno)
- Icos (inducible T cell co-stimulator): marker via orthology, IEA based on Icos (Rno)
- Ifng (interferon gamma): marker via orthology, IEA based on Ifng (Rno)
- Ikbkb (inhibitor of kappaB kinase beta): marker via orthology, IEA based on Ikbkb (Rno)
- Il10 (interleukin 10): marker via orthology, IEA based on Il10 (Rno)
- Il17a (interleukin 17A): marker via orthology, IEA based on Il17a (Rno)
- Il1b (interleukin 1 beta): implicated via orthology, IEA based on Il1b (Rno)
- Il1rn (interleukin 1 receptor antagonist): implicated via orthology, IEA based on IL1RN (Hsa)
- Il2 (interleukin 2): marker via orthology, IEA based on Il2 (Rno)
- Il33 (interleukin 33): marker via orthology, IEA based on IL33 (Hsa)
- Il6 (interleukin 6): implicated via orthology, IEA based on Il6 (Rno)
- Itga4 (integrin alpha 4): marker via orthology, IEA based on Itga4 (Rno)
- Jak2 (Janus kinase 2): marker via orthology, IEA based on Jak2 (Rno)
- Kcnma1 (potassium large conductance calcium-activated channel, subfamily M, alpha member 1): marker via orthology, IEA based on Kcnma1 (Rno)
- Kdr (kinase insert domain protein receptor): marker via orthology, IEA based on Kdr (Rno)
- Lct (lactase): marker via orthology, IEA based on Lct (Rno)
- Mapk1 (mitogen-activated protein kinase 1): marker via orthology, IEA based on Mapk1 (Rno)
- Mapk3 (mitogen-activated protein kinase 3): implicated via orthology, IEA based on Mapk3 (Rno)
- Mif (macrophage migration inhibitory factor (glycosylation-inhibiting factor)): implicated via orthology, IEA based on Mif (Rno)
- Mmp2 (matrix metallopeptidase 2): marker via orthology, IEA based on Mmp2 (Rno)
- Mmp9 (matrix metallopeptidase 9): marker via orthology, IEA based on Mmp9 (Rno)
- Mpo (myeloperoxidase): marker via orthology, IEA based on Mpo (Rno)
- Msh2 (mutS homolog 2): marker via orthology, IEA based on Msh2 (Rno)
- Muc2 (mucin 2): implicated via orthology, IEA based on Muc2 (Rno)
- Nfe2l2 (nuclear factor, erythroid derived 2, like 2): marker via orthology, IEA based on Nfe2l2 (Rno)
- Nfkbia (nuclear factor of kappa light polypeptide gene enhancer in B cells inhibitor, alpha): implicated via orthology, IEA based on Nfkbia (Rno)
- Nod2 (nucleotide-binding oligomerization domain containing 2): marker via orthology, IEA based on Nod2 (Rno)
- Nos2 (nitric oxide synthase 2, inducible): marker via orthology, IEA based on Nos2 (Rno)
- Nos3 (nitric oxide synthase 3, endothelial cell): marker via orthology, IEA based on Nos3 (Rno)
- Npy (neuropeptide Y): implicated via orthology, IEA based on Npy (Rno)
- Ntrk1 (neurotrophic tyrosine kinase, receptor, type 1): marker via orthology, IEA based on Ntrk1 (Rno)
- Ntrk2 (neurotrophic tyrosine kinase, receptor, type 2): marker via orthology, IEA based on Ntrk2 (Rno)
- Pdgfra (platelet derived growth factor receptor, alpha polypeptide): marker via orthology, IEA based on Pdgfra (Rno)
- Pdgfrb (platelet derived growth factor receptor, beta polypeptide): marker via orthology, IEA based on Pdgfrb (Rno)
- Ppargc1a (peroxisome proliferative activated receptor, gamma, coactivator 1 alpha): implicated via orthology, IEA based on Ppargc1a (Rno)
- Ptger4 (prostaglandin E receptor 4 (subtype EP4)): implicated via orthology, IEA based on Ptger4 (Rno)
- Ptgs2 (prostaglandin-endoperoxide synthase 2): marker via orthology, IEA based on Ptgs2 (Rno)
- Rela (Rela proto-oncogene, NFKB subunit): marker via orthology, IEA based on Rela (Rno)
- Retn (resistin): implicated via orthology, IEA based on Retn (Rno)
- Sell (selectin, lymphocyte): implicated via orthology, IEA based on Sell (Rno)
- Selp (selectin, platelet): marker via orthology, IEA based on Selp (Rno)
- Sis (sucrase isomaltase): marker via orthology, IEA based on Si (Rno)
- Slc6a14 (solute carrier family 6 (neurotransmitter transporter), member 14): marker via orthology, IEA based on Slc6a14 (Rno)
- Socs3 (suppressor of cytokine signaling 3): marker via orthology, IEA based on Socs3 (Rno)
- Tac1 (tachykinin 1): marker via orthology, IEA based on Tac1 (Rno)
- Tacr1 (tachykinin receptor 1): marker via orthology, IEA based on Tacr1 (Rno)
- Tacr2 (tachykinin receptor 2): implicated via orthology, IEA based on Tacr2 (Rno)
- Tff1 (trefoil factor 1): marker via orthology, IEA based on Tff1 (Rno)
- Tlr3 (toll-like receptor 3): marker via orthology, IEA based on Tlr3 (Rno)
- Tlr4 (toll-like receptor 4): marker via orthology, IEA based on Tlr4 (Rno)
- Tnf (tumor necrosis factor): implicated via orthology, IEA based on Tnf (Rno)
- Tnfrsf1a (tumor necrosis factor receptor superfamily, member 1a): implicated via orthology, IEA based on Tnfrsf1a (Rno)
- Trpv1 (transient receptor potential cation channel, subfamily V, member 1): marker via orthology, IEA based on Trpv1 (Rno)
- Ucn (urocortin): marker via orthology, IEA based on Ucn (Rno)
- Ucn2 (urocortin 2): marker via orthology, IEA based on Ucn2 (Rno)
- Vcam1 (vascular cell adhesion molecule 1): marker via orthology, IEA based on Vcam1 (Rno)

Further genes annotated to more specific terms (70):
4930544G11Rik, Abcb1a, Abcb1b, Acsm3, Adrb2, Akp3, Alox12, Alpi, Alppl2, Brinp3, Btnl2, Ccl12, Ccl20, Ccl7, Ccr3, Cdkn1a, Col18a1, Col1a1, Col6a3, Cxcr3, Cxcr4, Cyp24a1, Duox2, Ephb2, F2,
Fasl, Fcgr2b, Fcgr3, Gc, Gpx1, Gpx2, Gstm1, Gstm2, Gstm3, Gstm6, Gstt1, H2-Ab1, Hnmt, Hspa4, Htra1, Igf1r, Igf2, Il17f, Il23r, Mir155, Mir31, Mmp1a, Mtrr, Npsr1, Pon1,
Pon3, Ptgs1, Rhoa, Rhob, Rhoc, Rhod, Rnd3, Serpina1a, Serpina1b, Serpina1c, Serpina1d, Serpina1e, Serpine1, Slc11a1, Stat3, Thbd, Tnfaip3, Vegfa, Vip, Vipr1

Disease: colitis
An inflammatory bowel disease that involves inflammation located in colon.
Identifier: DOID:0060180
Synonyms: colitides
Parent terms: is a inflammatory bowel disease; is a colonic disease
Child terms with annotated genes: ischemic colitis (2); chemical colitis (5); ulcerative colitis (86)
